microRNA set: interleukin-2-mediated signaling pathway (GO:0038110)
Species: Mus musculus
Database: miEAA, GO Annotations indirect mature

microRNAs (15):
mmu-miR-135a-2-3p mmu-miR-106a-5p mmu-miR-17-5p mmu-miR-20a-5p mmu-miR-125b-5p mmu-miR-23a-3p mmu-let-7b-5p mmu-miR-125a-5p mmu-miR-181a-5p mmu-miR-93-5p mmu-miR-210-3p mmu-miR-106b-5p mmu-miR-223-3p mmu-miR-124-3p mmu-miR-376b-3p
